U2-type prespliceosome assembly
Homo sapiens, Gene Ontology annotations

The aggregation, arrangement and bonding together of a set of components to form an U2-type prespliceosome.

Identifier: GO:1903241
Synonyms: major prespliceosome assembly; major prespliceosome formation; U2-type prespliceosome formation
Parent terms: is a spliceosomal complex assembly
Aspect: biological process
Evidence codes: IBA biological aspect of ancestor; IDA direct assay; NAS non-traceable author statement

Genes annotated directly (25):
- SNRPD2 (small nuclear ribonucleoprotein D2 polypeptide): involved in, NAS PMID:31744343
- SNRPB (small nuclear ribonucleoprotein polypeptides B and B1): involved in, NAS PMID:31744343
- SF3B3 (splicing factor 3b subunit 3): involved in, NAS PMID:31744343
- SF3B2 (splicing factor 3b subunit 2): involved in, NAS PMID:31744343
- HTATSF1 (HIV-1 Tat specific factor 1): involved in, NAS PMID:31744343; IDA PMID:32494006; IDA PMID:34822310; IBA
- SNRPF (small nuclear ribonucleoprotein polypeptide F): involved in, NAS PMID:31744343
- SF3B6 (splicing factor 3b subunit 6): involved in, NAS PMID:31744343
- BUD13 (BUD13 spliceosome associated protein): involved in, NAS PMID:31744343
- SNRPE (small nuclear ribonucleoprotein polypeptide E): involved in, NAS PMID:31744343
- SF3A3 (splicing factor 3a subunit 3): involved in, IDA PMID:11533230; NAS PMID:31744343
- DDX46 (DEAD-box helicase 46): involved in, NAS PMID:31744343; IDA PMID:36797247
- PHF5A (PHD finger protein 5A): involved in, NAS PMID:31744343
- SNRPD1 (small nuclear ribonucleoprotein D1 polypeptide): involved in, NAS PMID:31744343
- SF3B5 (splicing factor 3b subunit 5): involved in, NAS PMID:31744343
- RBMX2 (RNA binding motif protein X-linked 2): involved in, NAS PMID:31744343
- SNRPD3 (small nuclear ribonucleoprotein D3 polypeptide): involved in, NAS PMID:31744343
- SF3A2 (splicing factor 3a subunit 2): involved in, IDA PMID:11533230; NAS PMID:31744343; IBA
- SF3B4 (splicing factor 3b subunit 4): involved in, NAS PMID:31744343
- SF3B1 (splicing factor 3b subunit 1): involved in, NAS PMID:31744343
- SNRPA1 (small nuclear ribonucleoprotein polypeptide A'): involved in, NAS PMID:31744343
- DDX42 (DEAD-box helicase 42): involved in, IDA PMID:36797247
- SNRPG (small nuclear ribonucleoprotein polypeptide G): involved in, NAS PMID:31744343
- SNRPB2 (small nuclear ribonucleoprotein polypeptide B2): involved in, NAS PMID:31744343
- SF3A1 (splicing factor 3a subunit 1): involved in, IDA PMID:10882114; IDA PMID:11533230; NAS PMID:31744343
- SNIP1 (Smad nuclear interacting protein 1): involved in, NAS PMID:31744343

Complexes and other annotated entities (1):
- U2 small nuclear ribonucleoprotein complex: involved in, NAS PMID:31744343
